Organism: Homo sapiens
Source: ChEA3 tissue library, osteoblast
Content: genes co-expressed with the factor in samples of this tissue

Co-expressed genes (300):
SPHK1, PFN1, AP1S1, VPS37B, DRAP1, CMTM7, HMGA1, XDH, DDA1, MT2A, APBA2, TPM3, FOSL1, KIFC3, LYPLA2, FKBP1A, EIF5A, RPUSD1, PSMD2, PPP4C, FXR2, TOMM34, EFHD2, STARD8, LYN,
ORAI1, SH2D5, COTL1, GALNT6, TNFRSF12A, CDC37, GIPC1, TAFA3, CCDC137, RGMB, SZRD1, CD274, CFL1, DPP3, CDCA4, SPINDOC, KLF16, MAP3K11, ABT1, C3orf52, CAMK1G, SACK1G, ABHD12, PPIF, POU2F2,
ATAD3A, PNP, CEP170P1, RP11-234B24.6, HNRNPAB, ARF1, GRB2, RAB35, ADRM1, LRWD1, TRAF2, PMPCA, POLR3A, PTPN1, TUBB6, TSPAN14, LIMD2, SPDL1, RRP1, CRCP, TOMM40, HIVEP3, SYT14, MFSD2A, SIPA1L3,
CCND3, RRS1, ELK3, CLIC1, YKT6, STIP1, SRSF9, PUF60, DOCK2, STUB1, SPRY4, SLC45A3, ALYREF, IGF2BP3, GK, MMP1, UBE2M, GFUS, GTF2F1, EIF3B, GNB1L, ZNF804A, RELT, MGLL, RBM42,
FARSA, RAB5C, TAGLN3, PSMD8, SCRN1, MYD88, PROB1, PSD4, RAB1B, MPV17L2, PPP1R14B, MT1X, PPP2R1A, ALAS1, VAT1L, NOC2L, FJX1, FAM131C, GRPEL1, PGAM5, PRDX1, IKBKE, CCDC86, PSG2, DHX16,
RANGAP1, CBLN2, USP10, ARPC4, CLN6, CDC25A, RASSF1, RNF126, CSTF2, QDPR, SMAGP, AAMP, GALE, AP1B1, RP11-424C20.2, MLF2, THOP1, GPR3, GRB7, PPAN, PDAP1, VGF, MDH2, GNB2, ABRACL,
VDAC1, PHLDA2, TOX2, DDX54, EVA1A, OAZ1, NAP1L4, TRBV12-4, FOXD1, GMPPB, CSK, PLEK2, ZDHHC18, SLC19A1, ASCC2, ARMC6, MBLAC1, TMEM51, KIF17, PKMYT1, MYDGF, TELO2, PRPF31, ST3GAL4, ADPRS,
VCP, NELFB, PYCR3, AC009237.8, POLR2E, CD2BP2, PPP5C, HARS1, PHF23, LPXN, CAPN1, PES1, AD000091.3, PSMB2, CEMIP2, PPIB, SLC6A15, HGH1, ZMYND19, PAK1, CREB3, CHMP1A, LRRC59, RP4-539M6.19, SLC52A2,
SIRT6, EHD4, MSANTD3, PSMC4, PRXL2B, SRSF7, UCN2, SCYL1, RRP12, HOMER3, TIMM50, PANK4, PIK3CD, CTB-50L17.10, TMEM222, CDC34, WNK4, CTPS1, UCHL1, FADD, DDX39A, UCK2, CD177, G6PC3, NOC4L,
LAPTM4B, CANT1, SF3B4, DAZAP1, MT1H, GJC1, LCE2A, KCTD17, SLC35B1, GAL, MMP3, PCBP1, HMGA1P1, NME1-NME2, NME4, EBNA1BP2, JMJD6, AL022397.1, ACOT7, NECAP2, ZNF787, SGTA, IRAK2, NSFL1C, TAX1BP3,
MARCKSL1, VPS25, CCND1, PACC1, IMP4, GNL2, DPF1, CDK2, ACD, POLDIP2, DSCAM, SAE1, DGKZ, CPTP, CFAP95, SLC66A1, LIMS4, MRTO4, FMN2, BOP1, SART1, ARHGAP18, MAMSTR, U2AF2, KHSRP,
JPT2, RP11-157G21.2, SH3BP5L, PLCXD1, NOP14, YBX1, CPNE2, CYB561D2, GOT2P2, IFRD2, ATP6V1F, SRPK1, PRMT1, EIF4A1P4, NSUN2, TRIM51JP, CHMP6, EIF4A3, RNPS1, SAP30BP, GTPBP4, HDAC1, CBR1, SLC25A1, TRMT61A

Transcription factor: HMGA2 (high mobility group AT-hook 2)
